brain morphogenesis (GO:0048854)
Danio rerio, FishEnrichr library GO Biological Process GeneRIF Predicted zscore

Set type: genes predicted for the term from their co-expression with genes already linked to it

Genes (103):
- epha4a (eph receptor A4a)
- cav3 (caveolin 3)
- hapln1a (hyaluronan and proteoglycan link protein 1a)
- rock2a (rho-associated, coiled-coil containing protein kinase 2a)
- robo4 (roundabout, axon guidance receptor, homolog 4 (Drosophila))
- col18a1a (collagen type XVIII alpha 1 chain a)
- fzd2 (frizzled class receptor 2)
- hgfa (hepatocyte growth factor a)
- msrb3 (methionine sulfoxide reductase B3)
- ephb4a (eph receptor B4a)
- frem3 (Fras1 related extracellular matrix 3)
- trim63a (tripartite motif containing 63a)
- ppp2r3a (protein phosphatase 2, regulatory subunit B'', alpha)
- hoxd4a (homeobox D4a)
- col2a1b (collagen, type II, alpha 1b)
- mical2a (microtubule associated monooxygenase, calponin and LIM domain containing 2a)
- ntn1b (netrin 1b)
- sfrp2 (secreted frizzled-related protein 2)
- fbn3 (fibrillin 3)
- inppl1a (inositol polyphosphate phosphatase like 1a)
- dlx2a (distal-less homeobox 2a)
- myo18ab (myosin XVIIIA b)
- plod1a (procollagen-lysine, 2-oxoglutarate 5-dioxygenase 1a)
- fgf3 (fibroblast growth factor 3)
- unc45b (unc-45 myosin chaperone B)
- actn2b (actinin, alpha 2b)
- slit3 (slit homolog 3 (Drosophila))
- rapsn (receptor-associated protein of the synapse, 43kD)
- tgfb2 (transforming growth factor, beta 2)
- hsp90aa1.1 (heat shock protein 90 alpha family class A member 1, tandem duplicate 1)
- hes1 (hes family bHLH transcription factor 1)
- cdh5 (cadherin 5)
- dlx1a (distal-less homeobox 1a)
- mustn1b (musculoskeletal, embryonic nuclear protein 1b)
- ldb3a (LIM domain binding 3a)
- fgfrl1a (fibroblast growth factor receptor like 1a)
- lamb1a (laminin subunit beta 1a)
- fgfr2 (fibroblast growth factor receptor 2)
- myh10 (myosin, heavy chain 10, non-muscle)
- jam3b (junctional adhesion molecule 3b)
- tnnt2a (troponin T type 2a (cardiac))
- dld (deltaD)
- foxc1a (forkhead box C1a)
- sox9a (SRY-box transcription factor 9a)
- vgll4b (vestigial-like family member 4b)
- mef2ca (myocyte enhancer factor 2ca)
- vdac2 (voltage-dependent anion channel 2)
- nr2f1a (nuclear receptor subfamily 2, group F, member 1a)
- arxa (aristaless related homeobox a)
- hspb11 (heat shock protein, alpha-crystallin-related, b11)
- alcama (activated leukocyte cell adhesion molecule a)
- meis1b (Meis homeobox 1 b)
- gas6 (growth arrest specific 6)
- gli2a (GLI family zinc finger 2a)
- cdh2 (cadherin 2, type 1, N-cadherin (neuronal))
- dtnba (dystrobrevin, beta a)
- mdka (midkine a)
- s1pr1 (sphingosine-1-phosphate receptor 1)
- zeb1b (zinc finger E-box binding homeobox 1b)
- nkx2-5 (NK2 homeobox 5)
- boc (BOC cell adhesion associated, oncogene regulated)
- lrp5 (low density lipoprotein receptor-related protein 5)
- her4.2 (hairy-related 4, tandem duplicate 2)
- lrrc39 (leucine rich repeat containing 39)
- popdc2 (popeye domain cAMP effector 2)
- tnnt3a (troponin T type 3a (skeletal, fast))
- vclb (vinculin b)
- her2 (hairy-related 2)
- popdc1 (popeye domain cAMP effector 1)
- col4a6 (collagen, type IV, alpha 6)
- hspb7 (heat shock protein family B (small) member 7)
- bmp10 (bone morphogenetic protein 10)
- fras1 (Fraser extracellular matrix complex subunit 1)
- tbx5a (T-box transcription factor 5a)
- ednraa (endothelin receptor type Aa)
- gli2b (GLI family zinc finger 2b)
- cdon (cell adhesion associated, oncogene regulated)
- nr2f1b (nuclear receptor subfamily 2, group F, member 1b)
- atp2a1 (ATPase sarcoplasmic/endoplasmic reticulum Ca2+ transporting 1)
- jag2b (jagged canonical Notch ligand 2b)
- meis3 (myeloid ecotropic viral integration site 3)
- cap2 (cyclase associated actin cytoskeleton regulatory protein 2)
- nppb (natriuretic peptide B)
- kcnh6a (potassium voltage-gated channel subfamily H member 6a)
- adgra2 (adhesion G protein-coupled receptor A2)
- smyd1b (SET and MYND domain containing 1b)
- notch1b (notch receptor 1b)
- jag1b (jagged canonical Notch ligand 1b)
- gli1 (GLI family zinc finger 1)
- igf2bp1 (insulin like growth factor 2 mRNA binding protein 1)
- dla (deltaA)
- col4a5 (collagen type IV alpha 5 chain)
- yap1 (Yes1 associated transcriptional regulator)
- mcamb (melanoma cell adhesion molecule b)
- dcaf7 (ddb1 and cul4 associated factor 7)
- tbx20 (T-box transcription factor 20)
- tpm4a (tropomyosin 4a)
- frem1b (Fras1 related extracellular matrix 1b)
- actc2 (actin, alpha, cardiac muscle 2)
- fzd7a (frizzled class receptor 7a)
- gata5 (GATA binding protein 5)
- chrnd (cholinergic receptor nicotinic delta subunit)
- rnf207b (ring finger protein 207b)
